exonuclease activity
Drosophila melanogaster, Gene Ontology annotations

Catalysis of the hydrolysis of ester linkages within nucleic acids by removing nucleotide residues from the 3' or 5' end.

Identifier: GO:0004527
Parent terms: is a nuclease activity; is a hydrolase activity, acting on ester bonds
Child terms with annotated genes: DNA exonuclease activity (19); RNA exonuclease activity (22); 3'-5' exonuclease activity (33); 5'-3' exonuclease activity (11)
Aspect: molecular function
Evidence codes: IBA biological aspect of ancestor; IEA electronic annotation; IKR key residues

Genes annotated directly (2):
- Rat1 (Rat1 5'-3' exoribonuclease): enables, IEA
- pcm (pacman): enables, IEA

Genes annotated directly: enables, IEA; IBA (4):
- CG12877 (uncharacterized protein)
- prage (prage)
- CG6833 (uncharacterized protein)
- Rexo5 (RNA exonuclease 5)

Shown not to apply (1):
- exu (exuperantia): enables, IKR PMID:27376588

Further genes annotated to more specific terms (38):
- CG10214 (uncharacterized protein)
- CG11980 (uncharacterized protein)
- CG16790 (uncharacterized protein)
- CG18809 (uncharacterized protein)
- CG3165 (uncharacterized protein)
- CG31759 (uncharacterized protein)
- CG3358 (uncharacterized protein)
- CG43345 (uncharacterized protein)
- CG6171 (uncharacterized protein)
- Cpsf73 (Cleavage and polyadenylation specificity factor 73)
- cu (curled)
- Dis3 (Dis3)
- Dis3l2 (Dis3 like 3'-5' exoribonuclease 2)
- egl (egalitarian)
- Exd2 (Exonuclease 3'-5' domain-containing 2)
- Fen1 (Flap endonuclease 1)
- Gen (XPG-like endonuclease)
- hdm (hold'em)
- mre11 (meiotic recombination 11)
- Nbr (Nibbler)
- PAN2 (Poly(A)-binding protein-dependent poly(A) ribonuclease 2)
- Pld3 (Phospholipase D family member 3)
- PNPase (Polynucleotide phosphorylase)
- PolA1 (DNA polymerase alpha subunit 1)
- PolD1 (DNA polymerase delta subunit 1)
- PolE1 (DNA polymerase epsilon subunit 1)
- PolG1 (DNA polymerase gamma subunit 1)
- PolrMT (RNA polymerase mitochondrial)
- Pop2 (Pop2)
- Rad9 (Rad9)
- Rai1 (Rat1 Interacting Protein 1)
- Rrp1 (Recombination repair protein 1)
- Rrp6 (Rrp6)
- Snm1 (Snm1)
- Snp (Snipper)
- tos (tosca)
- twin (twin)
- WRNexo (WRN exonuclease)
